Venous_system
Homo sapiens, Enrichr library Jensen TISSUES

Set type: genes or proteins expressed in a tissue or cell type
Resource: http://tissues.jensenlab.org/

Genes (11):
BLOC1S2, BLVRA, IL24, NLRP6, OR7D4, PARVA, PGRMC1, PLD5, RASA1, SERPINC1, SLC25A40
